Gene set: AIDS (Disease)
Species: Homo sapiens
Database: Enrichr library DisGeNET
Set type: genes associated with a disease
Resource: https://www.disgenet.org

Genes (15):
- APOBEC3F (apolipoprotein B mRNA editing enzyme catalytic subunit 3F)
- CCL18 (C-C motif chemokine ligand 18)
- CCL3 (C-C motif chemokine ligand 3)
- CCL4 (C-C motif chemokine ligand 4)
- CCR5 (C-C motif chemokine receptor 5)
- CD274 (CD274 molecule)
- CUL5 (cullin 5)
- CXCL12 (C-X-C motif chemokine ligand 12)
- CXCR4 (C-X-C motif chemokine receptor 4)
- ITIH4 (inter-alpha-trypsin inhibitor heavy chain 4)
- MIR146B (microRNA 146b)
- MIR150 (microRNA 150)
- POLR1H (RNA polymerase I subunit H)
- S100B (S100 calcium binding protein B)
- VDR (vitamin D receptor)
